Organism: Homo sapiens
Source: DisGeNET, curated associations
Class: Neoplastic Process

Associated genes (5):
- CSF3 (colony stimulating factor 3): score 0.30; CTD; 1 papers
- DMD (dystrophin): score 0.30; CTD; 1 papers
- HMGA1 (high mobility group AT-hook 1): score 0.30; CTD; 1 papers
- PTGS2 (prostaglandin-endoperoxide synthase 2): score 0.30; CTD; 1 papers
- USP18 (ubiquitin specific peptidase 18): score 0.30; CTD; 1 papers

Disease: Leiomyosarcoma, Myxoid
UMLS: C0205816
